Organism: Homo sapiens
Source: Harmonizome dataset TargetScan Predicted Conserved microRNA Targets
Set type: microRNA
Association: target gene-microRNA associations predicted using conserved miRNA seed sequences
Measurement: association by computational motif search

Genes (285):
NUP58, RFX4, PTX3, ZNF24, NFYB, CEMIP, PRKD1, TUBB3, PGM5, TAOK3, PLEKHA8, ERBB4, TRAF3, C11orf24, RAP1A, OSGIN2, FOXJ2, WWC2, MKRN1, SPCS3, YPEL1, VTI1A, DNALI1, SOX4, ELOVL6,
DTL, GOLPH3L, HOXC8, FBXO44, ZFYVE26, TMEM178B, MACIR, RICTOR, GDA, KLF12, PLAT, FLRT2, NYNRIN, N4BP3, RC3H1, GNAI2, SSR3, SDK2, CCDC3, SCAF11, PRKD3, TMTC2, CPEB2, RGS7BP, XDH,
TOR1AIP2, ATP2C1, BACE1, SESN1, EIF2S2, GJB1, CALB1, ABHD13, ZNF652, EPHA2, RBPMS2, UNC5C, SMAD1, AP3B1, UBE2L3, ARNT, APPBP2, PLXNB2, MYCL, STK40, SLC5A3, GRM5, SALL3, CCNA2, GABPA,
PDS5B, IPO9, EFNA2, RPS6KA3, NFKBIZ, RIN2, XK, CDC42EP3, ELMO2, ATXN7L1, GABARAPL1, EPB41L4B, SYNC, PEAK1, ARHGEF15, FAM110C, FGF1, RAB39B, MAPK10, CCDC178, ASRGL1, STX5, RFX5, MGA, TMEM151B,
SPRTN, SIK3, PPP1R9B, ABLIM3, SESTD1, TBC1D22B, ANK3, MPRIP, LENG8, SEZ6L, FBXL20, TIA1, CDK13, PPP2CA, LAG3, ATP1B2, ZEB1, ARHGAP20, CIPC, CHIC1, BAZ2A, SHTN1, FCRL4, CNNM1, CNOT6L,
NLGN1, USF3, EGLN2, LYPD6, MIER1, PTGDR, MOB1B, PPARGC1B, BCL2L2, PEG10, UCHL5, MBLAC2, ELMO1, KTN1, SBF1, LINC02914, RGS16, INHBB, PAM, NR2C2, HNRNPUL2, BMPR2, MAP3K20, OTUD6B, TAOK1,
GRIK2, CRLS1, WFIKKN2, RASL10B, CEBPB, DCUN1D3, CCR5, ARFIP2, WDR33, HIP1, TTPA, IL12B, SPNS3, MIER2, PHF14, NDFIP2, SNX9, VANGL2, LOX, SNAPC3, ZNF532, KCNG3, MMGT1, PRKACA, AZI2,
DCUN1D5, BICRAL, DPP4, CFAP418, SHISAL1, TFDP2, TRPS1, HTR2C, KCNN2, NTM, BPTF, TBL1X, RAB1B, OSBPL2, RAB11FIP2, FGF7, AAR2, MMP16, OPCML, UBE2G1, XIAP, LRATD1, STX17, MLLT1, GLDN,
PPP3CA, PALM2AKAP2, TXNIP, PKIA, RNF121, ANTXR2, CCNT2, OPRL1, FBXO33, KPNA1, DCLK3, HIPK2, PYGO2, FOXN3, OTULIN, ANKH, CD44, CTBP2, TAF1, PLEKHM1, ATP6V1C1, COLGALT2, SLC1A3, GINS3, TFRC,
XPO4, XPNPEP3, MTR, TVP23C-CDRT4, ARK2C, TMEM135, PCDH19, CDRT4, PPP1R15B, CDIP1, ITM2C, PEDS1, LPCAT2, OSBPL8, CUL3, CHURC1, ZBED4, CISD2, QKI, CNGB3, WWP2, PRCD, ZDHHC3, TNPO1, HEYL,
TMEM164, ERG, PDK3, DCLK1, NCOA7, PTEN, NSD1, SSR1, RTKN2, CAMKV, DSEL, SLC25A53, POLR3H, STRN, TRIM13, ONECUT2, MTDH, FLI1, PHF21A, PSEN1, NSL1, NFIA, MARCHF3, RAB3B, CA5B,
DIO2, PLEKHM3, AMER1, PTPN14, KIAA0040, NKD1, MAP3K2, BNC2, STUM, TSPAN14

Gene set: hsa-miR-3660
Link: http://www.targetscan.org/cgi-bin/targetscan/vert_70/targetscan.cgi?mirg=hsa-miR-3660
